GO term: response to metal ion
Species: Rattus norvegicus
Database: Gene Ontology annotations
Description: Any process that results in a change in state or activity of a cell or an organism (in terms of movement, secretion, enzyme production, gene expression, etc.) as a result of a metal ion stimulus.
Identifier: GO:0010038
Synonyms: response to metal
Parent terms: is a response to chemical
Child terms with annotated genes: response to iron ion (51); response to manganese ion (35); response to zinc ion (71); response to aluminum ion (11); response to nickel cation (4); response to cesium ion (2); response to lithium ion (31); response to lead ion (53); response to cobalt ion (17); response to magnesium ion (34); response to potassium ion (33); response to cadmium ion (77); response to copper ion (51); response to mercury ion (26); response to calcium ion (185); response to platinum ion (5); cellular response to metal ion (251); stress response to metal ion (14); response to gold(3+) (1)
Aspect: biological process
Further genes annotated only to more specific terms: 499
Evidence codes: IDA direct assay; IEA electronic annotation; IEP expression pattern; ISO sequence orthology

Genes annotated directly (28):
- Alad (aminolevulinate dehydratase): involved in, IDA PMID:15302091; IEP PMID:3629603
- Atp12a (ATPase H+/K+ transporting non-gastric alpha2 subunit): involved in, IDA PMID:16046397
- Casp3 (caspase 3): involved in, IEP PMID:18483861
- Casp6 (caspase 6): involved in, IEP PMID:11960910
- Casr (calcium-sensing receptor): involved in, IEP PMID:22312704
- Cyp19a1 (cytochrome P450, family 19, subfamily a, polypeptide 1): involved in, IEP PMID:20708649
- Cyp2b1 (cytochrome P450, family 2, subfamily b, polypeptide 1): involved in, IEP PMID:18202523
- Cyp2b2 (cytochrome P450, family 2, subfamily b, polypeptide 2): involved in, IEP PMID:18202523
- Cyp2r1 (cytochrome P450, family 2, subfamily r, polypeptide 1): involved in, IEP PMID:16502312
- Cyp3a23-3a1 (cytochrome P450, family 3, subfamily a, polypeptide 23-polypeptide 1): involved in, IEP PMID:16039771
- Daxx (death-domain associated protein): involved in, IEP PMID:17692352
- Fech (ferrochelatase): involved in, IEP PMID:3629603
- Gphn (gephyrin): involved in, IEA; ISO
- Gstm1 (glutathione S-transferase mu 1): involved in, IEP PMID:23470461
- Gstm2 (glutathione S-transferase mu 2): involved in, IEP PMID:23470461
- Hmbs (hydroxymethylbilane synthase): involved in, IEP PMID:4040350
- Hmgcs2 (3-hydroxy-3-methylglutaryl-CoA synthase 2): involved in, IEP PMID:8100835
- Hsd17b3 (hydroxysteroid (17-beta) dehydrogenase 3): involved in, IEP PMID:17822870
- Hsd3b1 (hydroxy-delta-5-steroid dehydrogenase, 3 beta- and steroid delta-isomerase 1): involved in, IEP PMID:17822870
- Keap1 (Kelch-like ECH-associated protein 1): involved in, IEP PMID:22649286
- Lck (LCK proto-oncogene, Src family tyrosine kinase): involved in, IDA PMID:11477538
- Nos3 (nitric oxide synthase 3): involved in, IEP PMID:19446049
- Pklr (pyruvate kinase L/R): involved in, IEP PMID:11357483
- Setd2 (SET domain containing 2, histone lysine methyltransferase): involved in, IEP PMID:30746871
- Slc18a2 (solute carrier family 18 member A2): involved in, IEP PMID:20224926
- Th (tyrosine hydroxylase): involved in, IEP PMID:20224926
- Tnnc1 (troponin C1, slow skeletal and cardiac type): involved in, IDA PMID:14985239
- Tp53 (tumor protein p53): involved in, IEP PMID:17466256

Genes annotated directly: involved in, IEA (4):
Mtf1 Cutal B2m Cuta
